Organism: Homo sapiens
Source: Harmonizome dataset TargetScan Predicted Conserved microRNA Targets
Set type: microRNA
Association: target gene-microRNA associations predicted using conserved miRNA seed sequences
Measurement: association by computational motif search

Genes (150):
MBD2 SERTAD2 ANKRD34A BCL7B C20orf203 LDB3 LZTS3 KMT2B AMOTL1 CEP170B CALCOCO1 BCL2L1 IDH3B GIT1 RIMS4 HOXC10 TBX6 GDF11 MEPCE BRD4 MMP17 ABTB3 CACNA1C SLC35F6 MSI1
TCF7 CCND2 PPP1R37 DTX3 PLPPR5 CBLN3 PAX7 MGAT4B KPNB1 LAMC1 STX1B PADI2 UBTF CHRD NWD1 ZNF362 EPB41L1 COG5 IGF2 C10orf71 CREB3L1 ANKRD13B PLXNA3 SDC1 PABPC1L2A
PABPC1L2B RIMOC1 FOXE3 AGAP2 LRFN1 TFE3 TNFAIP8L2-SCNM1 SCNM1 CELSR2 ANKRD52 FLNC PDGFRA PSD UBE2M CACNG2 SHANK3 SHB CYP26B1 SOX12 PHLDA3 ARK2C NOTCH2 KMT2D CADM4 AMD1
TMEM132B SUV39H1 SYNGR1 WNT1 PRSS8 ATP1B2 CISD3 GDI1 VPS37D SYNGAP1 ZSWIM5 FBXL20 BORCS6 PDE4D CABP1 EPOP THY1 URM1 NECTIN1 MYO15A COL26A1 BCAM SCN1B ERF PDLIM2
CAPN6 MEX3A PAPOLG CCDC97 NECAB2 RIMBP2 NCBP3 GRIK3 EMX1 NGFR FBXO41 PPP1R9B GNB2 DAGLA PDE1B ASB13 NRARP HOXC11 IGSF9B FOXP4 CSRNP2 KDM6B PTMS PXN ZBTB47
DOK4 ZNF385A GTPBP2 MED29 CDK5R2 KCNAB2 ADGRL1 MYT1L SAP30BP B4GALT5 ASB6 HAP1 ZNF618 FAM222B MELTF LENG8 CBX5 BMF TRAF3 GATAD2B FIGNL2 OLFML2A STUM RAB6B ICOSLG

Gene set: hsa-miR-4472
Link: http://www.targetscan.org/cgi-bin/targetscan/vert_70/targetscan.cgi?mirg=hsa-miR-4472
